# RNA polymerase II transcription regulatory region sequence-specific DNA binding

Organism: Schizosaccharomyces pombe
Source: Gene Ontology annotations
Aspect: molecular function
Evidence codes: IBA biological aspect of ancestor; IDA direct assay; IEA electronic annotation; NAS non-traceable author statement

Binding to a specific sequence of DNA that is part of a regulatory region that controls the transcription of a gene or cistron by RNA polymerase II.

Genes annotated directly (9):
- cbf11 (DNA-binding transcription factor, CBF1/Su(H)/LAG-1 family Cbf11): enables, IDA PMID:27687771
- iec1 (Ino80 complex subunit Iec1): enables, IEA
- pho7 (transcription factor Pho1): enables, IBA
- phx1 (DNA-binding transcription factor, stationary phase-specific Phx1): enables, IEA
- SPOM_SPCC18.03 (shuttle craft like transcriptional regulator): enables, IBA
- teb1 (Myb family telomere binding protein): enables, IDA PMID:23314747
- yox1 (MBF complex corepressor Yox1): enables, IEA
- zas1 (transcription regulator Zas1): enables, IDA PMID:29735745
- zip1 (DNA-binding transcription factor Zip1): enables, IBA

Complexes and other annotated entities (2):
- DNA-directed RNA polymerase II complex: enables, NAS PMID:19458260
- bZIP transcription factor complex, atf1-pcr1: enables, IDA PMID:9391101

Further genes annotated to more specific terms (90):
- ace2 (DNA-binding transcription factor Ace2)
- adn2 (transcription factor)
- adn3 (transcription factor Adn3)
- ams2 (GATA-type transcription factor Ams2)
- atf1 (Atf-CREB family transcription factor Atf1)
- atf21 (Atf-CREB family transcription factor Atf21)
- atf31 (DNA-binding transcription factor Atf31)
- cbf12 (DNA-binding transcription factor, CBF1/Su(H)/LAG-1 family Cbf12)
- cdc10 (DNA-binding transcription factor, MBF transcription factor complex subunit Cdc10)
- cha4 (transcription factor Cha4)
- cuf1 (Cu-sensing transcription factor Cuf1)
- cuf2 (Cu metalloregulatory transcription factor Cuf2)
- deb1 (DNA-binding transcription factor Deb1/Rdp1)
- esc1 (transcription factor Esc1)
- fep1 (Fe-sensing transcription factor Fep1)
- fhl1 (DNA-binding forkhead transcription factor for ribosomal proteins Fhl1)
- fil1 (zf-GATA type transcription factor)
- fkh2 (DNA-binding forkhead transcription factor Fkh2)
- gaf1 (DNA-binding transcription factor, nutrient sensing, zf-GATA-type Gaf1)
- grt1 (transcription factor Grt1)
- gsf1 (protein gsf1)
- hsf1 (DNA-binding transcription factor Hsf1)
- hsr1 (DNA-binding transcription factor Hsr1)
- klf1 (DNA-binding transcription factor, zf-fungal binuclear cluster type Klf1)
- loz1 (zf-C2H2 type transcription factor)
- map1 (DNA-binding transcription factor, MADS-box Map1)
- mat1-Mc (M-specific transcription factor Mc)
- mat3-Mc (mating type M-specific HMG-box DNA-binding transcription factor Mc at silenced MAT3 locus)
- mbx1 (DNA-binding transcription factor, MADS-box Mbx1)
- mbx2 (MADS-box transcription factor)
- mca1 (transcription factor)
- mei4 (DNA-binding forkhead transcription factor, meiotic Mei4)
- moc3 (DNA-binding transcription factor Moc3)
- nrm1 (protein nrm1)
- ntu1 (regulatory protein ntu1)
- ntu2 (membrane-tethered transcription factor)
- pap1 (DNA-binding transcription factor, oxidative stress-responsive Pap1/Caf3)
- pcr1 (DNA-binding transcription factor Pcr1)
- php2 (CCAAT-binding factor complex subunit Php2)
- php3 (CCAAT-binding factor complex subunit Php3)
- php5 (CCAAT-binding factor complex histone fold subunit Php5)
- prr1 (stress-responsive DNA-binding transcription factor Prr1)
- prt1 (transcription factor)
- prz1 (calcineurin-responsive transcription factor Prz1)
- reb1 (RNA polymerase I transcription termination factor/ RNA polymerase II transcription factor Reb1)
- rep1 (MBF transcription factor activator Rep1)
- res1 (MBF transcription factor complex subunit Res1)
- res2 (MBF transcription factor complex subunit Res2)
- rst2 (DNA-binding transcription factor, glucose starvation sensing, Rst2)
- rsv1 (DNA-binding transcription repressor Rsv1)
- rsv2 (DNA-binding transcription factor Rsv2)
- sak1 (DNA-binding transcription factor Sak1)
- scr1 (DNA-binding transcription repressor, glucose sensing, Scr1)
- sep1 (DNA-binding forkhead transcription factor Sep1)
- sfp1 (transcription factor Sfp1)
- SPOM_SPAC11D3.11C (Zn(II)2Cys6 transcription factor domain-containing protein)
- SPOM_SPAC11D3.17 (DNA-binding transcription factor, zf-fungal binuclear cluster type)
- SPOM_SPAC1327.01C (transcription factor)
- SPOM_SPAC1F7.11C (transcription factor)
- SPOM_SPAC25B8.11 (transcription factor)
- SPOM_SPAC2H10.01 (transcription factor)
- SPOM_SPAC3C7.04 (transcription factor)
- SPOM_SPAC3F10.12C (transcription factor)
- SPOM_SPAC3H8.08C (transcription factor)
- SPOM_SPBC1348.12 (DNA-binding transcription factor)
- SPOM_SPBC16G5.17 (transcription factor)
- SPOM_SPBC1773.12 (transcription factor)
- SPOM_SPBC1773.16C (transcription factor)
- SPOM_SPBC530.11C (transcription factor)
- SPOM_SPBC56F2.05C (transcription factor)
- SPOM_SPCC320.03 (transcription factor)
- SPOM_SPCC417.09C (transcription factor)
- SPOM_SPCC757.04 (transcription factor)
- SPOM_SPCC777.02 (transcription factor)
- SPOM_SPCC965.10 (transcription factor)
- sre1 (transcription factor Sre1)
- sre2 (membrane-tethered transcription factor)
- ssn6 (transcriptional corepressor Ssn6)
- ste11 (DNA-binding transcription factor Ste11)
- taf12 (SAGA complex/transcription factor TFIID complex subunit A Taf12)
- taf4 (transcription factor TFIID complex subunit Taf4)
- tbp1 (TATA-binding protein)
- thi1 (DNA-binding transcription factor Thi1)
- thi5 (DNA-binding transcription factor Thi5)
- toa1 (transcription factor TFIIA complex large subunit Toa1)
- toe1 (protein toe1)
- toe2 (protein toe2)
- toe3 (transcription factor)
- toe4 (transcription factor)
- whi5 (cell cycle transcriptional repressor Whi5)

Identifier: GO:0000977
Parent terms: is a transcription cis-regulatory region binding
Child terms with annotated genes: RNA polymerase II cis-regulatory region sequence-specific DNA binding (93); RNA polymerase II core promoter sequence-specific DNA binding (5); RNA polymerase II intronic transcription regulatory region sequence-specific DNA binding (1)
